Phenotype: sensitive to hydroxyurea (part 1 of 4)
Species: Schizosaccharomyces pombe
Database: PomBase single-locus phenotype annotations
Description: A phenotype observed in the vegetative growth phase of the life cycle in which cells show increased sensitivity to hydroxyurea. Cells stop growing (and may die) at a concentration of hydroxyurea that allows wild type cells to grow.
Identifier: FYPO:0000088
Synonyms: hypersensitive to hydroxyurea; sensitive to HU; sensitive to hydroxyurea during vegetative growth
Parent terms: is a sensitive to DNA damaging agents

Genes whose perturbation gives this phenotype (1260):
- spe1 (ornithine decarboxylase Spe1): spe1delta (deletion, cell growth assay) PMID:23173672
- cgs1: cgs1delta (deletion, cell growth assay) PMID:19264558; cgs1delta (deletion, cell growth assay) PMID:23173672
- SPOM_SPBC215.01 (GTPase-activating protein): gyp4delta (deletion, cell growth assay) PMID:23173672
- mks1 (protein Mks1): mks1delta (deletion, cell growth assay) PMID:23697806
- med10: med10delta (deletion, cell growth assay) PMID:19264558
- yaf9: yaf9delta (deletion, cell growth assay) PMID:23697806
- SPOM_SPAC23H3.04: SPAC23H3.04delta (deletion, cell growth assay) PMID:37787768
- srs2: srs2delta (deletion, cell growth assay) PMID:37787768; srs2delta (deletion, cell growth assay) PMID:19264558; srs2delta (deletion, cell growth assay) PMID:23173672; 1 more
- snf22: snf22delta (deletion, cell growth assay) PMID:18622392
- fio1: fio1delta (deletion, cell growth assay) PMID:37787768
- erp2: erp2delta (deletion, cell growth assay) PMID:37787768
- ubx2: ubx2delta (deletion, cell growth assay) PMID:37787768
- alg5: alg5delta (deletion, cell growth assay) PMID:37787768
- cdc1: mis1-64 (unknown, cell growth assay) PMID:7865880; mis1-223 (unknown, cell growth assay) PMID:7865880; cdc1-P13 (amino_acid_mutation, Not assayed or wild type, cell growth assay) PMID:8887553; 1 more
- kgd1: kgd1delta (deletion, cell growth assay) PMID:34984977; kgd1delta (deletion, cell growth assay) PMID:37787768
- cps1: cps1delta (deletion, cell growth assay) PMID:23173672
- hrp3: hrp3delta (deletion, cell growth assay) PMID:23173672
- nxt3: nxt3delta (deletion, cell growth assay) PMID:37787768; nxt3delta (deletion, cell growth assay) PMID:23173672; nxt3delta (deletion, cell growth assay) PMID:23697806
- atp10: atp10delta (deletion, cell growth assay) PMID:37787768
- swi6 (heterochromatin (HP1) family chromodomain protein Swi6): swi6delta (deletion, cell growth assay) PMID:23173672; swi6delta (deletion, cell growth assay) PMID:37787768
- SPOM_SPAC630.06C: sni445delta (deletion, cell growth assay) PMID:23697806
- rsv1: rsv1delta (deletion, cell growth assay) PMID:37787768; rsv1delta (deletion, cell growth assay) PMID:23173672
- ptp4: ptp4delta (deletion, cell growth assay) PMID:37787768
- red1: red1delta (deletion, cell growth assay) PMID:37787768
- rps2601: rps2601delta (deletion, cell growth assay) PMID:37787768
- mre11: mre11-D65N (amino_acid_mutation, Not assayed or wild type, cell growth assay) PMID:9826747; mre11-D65N (amino_acid_mutation, Not assayed or wild type, cell growth assay) PMID:19211838; mre11delta (deletion, cell growth assay) PMID:37787768; 23 more
- tgd1: gal102delta (deletion, cell growth assay) PMID:37787768
- pmr1: pmr1delta (deletion, cell growth assay) PMID:23173672; pmr1delta (deletion, cell growth assay) PMID:37787768
- ctr4: ctr4delta (deletion, cell growth assay) PMID:37787768; ctr4delta (deletion, cell growth assay) PMID:19264558; ctr4delta (deletion, cell growth assay) PMID:23697806
- trx1: trx1delta (deletion, cell growth assay) PMID:37787768; trx1delta (deletion, cell growth assay) PMID:28640807
- snd301: snd301delta (deletion, cell growth assay) PMID:23173672
- tam6: dmo2delta (deletion, cell growth assay) PMID:37787768
- dis2: dis2delta (deletion, cell growth assay) PMID:37787768
- SPOM_SPAP8A3.07C (phospho-2-dehydro-3-deoxyheptonate aldolase): aro3delta (deletion, cell growth assay) PMID:23173672
- tip1: tip1delta (deletion, cell growth assay) PMID:37787768
- elp4 (elongator complex subunit Elp4): elp4delta (deletion, cell growth assay) PMID:37787768
- SPOM_SPAC25B8.18: SPAC25B8.18delta (deletion, cell growth assay) PMID:23173672
- elf1: elf1delta (deletion, cell growth assay) PMID:37787768
- srp40: srp40delta (deletion, cell growth assay) PMID:37787768
- dml1: dml1delta (deletion, cell growth assay) PMID:37787768
- rpl3801: rpl3801delta (deletion, cell growth assay) PMID:37787768
- SPOM_SPAC15A10.06: nhx1delta (deletion, cell growth assay) PMID:23173672
- rad1: rad1-1 (unknown, Not assayed or wild type, microscopy) PMID:7723827; rad1-1 (unknown, Not assayed or wild type, cell growth assay) PMID:8497322; rad1-1 (unknown, Not assayed or wild type, cell growth assay) PMID:8631307; 11 more
- arz1: arz1delta (deletion, cell growth assay) PMID:23173672
- rpl3602: rpl3602delta (deletion, cell growth assay) PMID:37787768
- rpl3702: rpl3702delta (deletion, cell growth assay) PMID:37787768
- trp663: trp663delta (deletion, cell growth assay) PMID:23173672
- bcs1: bcs1delta (deletion, cell growth assay) PMID:37787768
- cki3: cki3delta (deletion, cell growth assay) PMID:23173672
- rps1801 (40S ribosomal protein uS13): rps1801delta (deletion, cell growth assay) PMID:23697806
- mfc1 (transporter mfc1): mfc1delta (deletion, cell growth assay) PMID:19264558
- SPOM_SPBC17A3.06: SPBC17A3.06delta (deletion, cell growth assay) PMID:37787768
- scs2: scs2delta (deletion, cell growth assay) PMID:37787768
- dak1: dak1delta (deletion, cell growth assay) PMID:23173672
- SPOM_SPAC1071.09C: djc9-P33A (amino_acid_mutation, Not assayed or wild type, cell growth assay) PMID:39878217; djc9delta (deletion, cell growth assay) PMID:37787768; djc9delta (deletion, cell growth assay) PMID:23697806; 2 more
- aim21: aim21delta (deletion, cell growth assay) PMID:37787768
- cch1: cch1delta (deletion, cell growth assay) PMID:19264558; cch1delta (deletion, cell growth assay) PMID:23173672; cch1delta (deletion, cell growth assay) PMID:37787768
- asp1: asp1delta (deletion, cell growth assay) PMID:37787768
- rpl1201: rpl1201delta (deletion, cell growth assay) PMID:37787768
- smc6: smc6-F528A (amino_acid_mutation, Not assayed or wild type, cell growth assay) PMID:28134253; smc6-X (amino_acid_mutation, Not assayed or wild type, cell growth assay) PMID:19158664; smc6-X (amino_acid_mutation, Not assayed or wild type, cell growth assay) PMID:25002536; 5 more
- SPOM_SPBC557.02C: SPBC557.02cdelta (deletion, cell growth assay) PMID:37787768
- scn3: scn3delta (deletion, cell growth assay) PMID:23173672
- mph1: mph1delta (deletion, cell growth assay) PMID:15821139
- SPOM_SPAC4G8.08: mrs4delta (deletion, cell growth assay) PMID:37787768; mrs4delta (deletion, cell growth assay) PMID:23173672
- SPOM_SPAC22H12.03: pah2delta (deletion, cell growth assay) PMID:23173672
- ntu2: ntu2delta (deletion, cell growth assay) PMID:23173672
- ask1: ask1delta (deletion, cell growth assay) PMID:19264558; ask1delta (deletion, cell growth assay) PMID:23697806
- ade9: ade9delta (deletion, cell growth assay) PMID:23173672
- cwf15: cwf15-32 (unknown, Not assayed or wild type, cell growth assay) PMID:29162938
- kap123: kap123delta (deletion, cell growth assay) PMID:23173672
- cpc2: cpc2delta (deletion, cell growth assay) PMID:37787768
- rrp17: rrp17delta (deletion, cell growth assay) PMID:37787768
- sur2 (sphingosine hydroxylase/sphingolipid delta-4 desaturase Sur2): sur2delta (deletion, cell growth assay) PMID:37787768
- dip1: dip1delta (deletion, cell growth assay) PMID:37787768
- pvg3: pvg3delta (deletion, cell growth assay) PMID:23697806
- SPOM_SPCC1620.12C: SPCC1620.12cdelta (deletion, cell growth assay) PMID:37787768
- rps1602: rps1602delta (deletion, cell growth assay) PMID:37787768
- lys4: lys4delta (deletion, cell growth assay) PMID:37787768
- SPOM_SPBC1198.03C: SPBC1198.03cdelta (deletion, cell growth assay) PMID:37787768
- rep2: rep2delta (deletion, cell growth assay) PMID:37787768; rep2delta (deletion, cell growth assay) PMID:23173672
- rpa12 (DNA-directed RNA polymerase I core subunit Rpa12): rpa12delta (deletion, cell growth assay) PMID:23173672
- snf59: snf59delta (deletion, cell growth assay) PMID:23173672
- nrm1 (protein nrm1): nrm1delta (deletion, cell growth assay) PMID:26791325; nrm1delta (deletion, cell growth assay) PMID:37787768
- exg1: exg1delta (deletion, cell growth assay) PMID:37787768; exg1delta (deletion, cell growth assay) PMID:19264558
- liz1: liz1delta (deletion, cell growth assay) PMID:37787768; liz1delta (deletion, cell growth assay) PMID:19264558; liz1delta (deletion, competitive growth assay) PMID:20537132; 1 more
- ubp2 (ubiquitin hydrolase Ubp2): ubp2-NES (fusion_or_chimera, Not assayed or wild type, cell growth assay) PMID:27151298; ubp2delta (deletion, cell growth assay) PMID:27151298
- tpp2: tpp2delta (deletion, cell growth assay) PMID:23173672
- spf1: spf1delta (deletion, cell growth assay) PMID:37787768
- pit1: pit1delta (deletion, cell growth assay) PMID:37787768
- rad3: rad3-D2249E (amino_acid_mutation, Not assayed or wild type, cell growth assay) PMID:8978690; rad3delta (deletion, cell growth assay) PMID:37787768; rad3delta (deletion, cell growth assay) PMID:19264558; 30 more
- swi10: swi10delta (deletion, cell growth assay) PMID:25203555
- rpl2702: rpl2702delta (deletion, cell growth assay) PMID:37787768
- csc4: csc4delta (deletion, cell growth assay) PMID:37787768
- cbp6: cbp6delta (deletion, cell growth assay) PMID:26791325
- mus81: mus81-R165A,R168A,K176A,K181A (amino_acid_mutation, Not assayed or wild type, cell growth assay) PMID:23982516; mus81-Y122A,R123A (amino_acid_mutation, Not assayed or wild type, cell growth assay) PMID:23982516; mus81-deltaWH (partial_amino_acid_deletion, Not assayed or wild type, cell growth assay) PMID:23982516; 8 more
- brc1: brc1-H278G,Y279F,P280G (amino_acid_mutation, Not assayed or wild type, cell growth assay) PMID:23656778; brc1-K681M (amino_acid_mutation, Not assayed or wild type, cell growth assay) PMID:20094029; brc1-T119S,H120G (amino_acid_mutation, Not assayed or wild type, cell growth assay) PMID:23656778; 10 more
- gon7: gon7delta (deletion, cell growth assay) PMID:37787768
- ndi1: ndi1delta (deletion, cell growth assay) PMID:37787768
- rpl15: rpl15delta (deletion, cell growth assay) PMID:37787768
- cph2 (Clr6 histone deacetylase-associated PHD protein-2 Cph2): cph2-174 (amino_acid_mutation, Endogenous, cell growth assay) PMID:24362309
- raf1: raf1delta (deletion, cell growth assay) PMID:37787768
- vps26: vps26delta (deletion, cell growth assay) PMID:37787768; vps26delta (deletion, cell growth assay) PMID:23173672
- dal2: dal2delta (deletion, cell growth assay) PMID:23697806
- coa2 (cytochrome C oxidase assembly factor Coa2): coa2delta (deletion, cell growth assay) PMID:37787768
- rps2401: rps2401delta (deletion, cell growth assay) PMID:23173672
- ish1: ish1delta (deletion, cell growth assay) PMID:23173672
- rga5: rga5delta (deletion, cell growth assay) PMID:23173672
- mak3: mak3delta (deletion, cell growth assay) PMID:23173672
- spc1: spc1delta (deletion, cell growth assay) PMID:37787768
- rps1502 (40S ribosomal protein uS19): rps1502delta (deletion, cell growth assay) PMID:34984977
- rhp14: rhp14delta (deletion, cell growth assay) PMID:37787768; rhp14delta (deletion, cell growth assay) PMID:23697806; rhp14delta (deletion, cell growth assay) PMID:25203555
- trm734: trm734delta (deletion, cell growth assay) PMID:37787768
- ssn6: ssn6delta (deletion, cell growth assay) PMID:37787768
- rad60: rad60-S32,34A (amino_acid_mutation, Not assayed or wild type, cell growth assay) PMID:27398807; rad60-4 (unknown, Not assayed or wild type, cell growth assay) PMID:27398807; rad60-E380R (amino_acid_mutation, Not assayed or wild type, cell growth assay) PMID:19363481; 2 more
- mmp1 (endopeptidase catalytic subunit): mmp1delta (deletion, cell growth assay) PMID:37787768
- cip1: cip1delta (deletion, cell growth assay) PMID:25375137
- alg8: alg8delta (deletion, cell growth assay) PMID:37787768
- ctr1: ctr1delta (deletion, cell growth assay) PMID:23697806
- clg1: clg1delta (deletion, cell growth assay) PMID:34984977; clg1delta (deletion, cell growth assay) PMID:37787768
- slc1: slc1delta (deletion, cell growth assay) PMID:37787768
- SPOM_SPAP27G11.14C (uncharacterized protein): SPAP27G11.14cdelta (deletion, cell growth assay) PMID:37787768
- php5: php5delta (deletion, cell growth assay) PMID:34984977; php5delta (deletion, cell growth assay) PMID:37787768
- SPOM_SPCC1919.04: SPCC1919.04delta (deletion, cell growth assay) PMID:37787768
- sck2: sck2delta (deletion, cell growth assay) PMID:37787768
- mrz1: mrz1delta (deletion, cell growth assay) PMID:23173672
- sft1: sft1delta (deletion, cell growth assay) PMID:37787768
- SPOM_SPBC887.17: SPBC887.17delta (deletion, cell growth assay) PMID:40402811
- gsk31: gsk31delta (deletion, cell growth assay) PMID:37787768
- SPOM_SPAC1805.14: SPAC1805.14delta (deletion, cell growth assay) PMID:37787768; SPAC1805.14delta (deletion, cell growth assay) PMID:23173672
- rpl3202: rpl3202delta (deletion, cell growth assay) PMID:37787768
- alp31: alp31delta (deletion, cell growth assay) PMID:37787768
- tsr2: tsr2delta (deletion, cell growth assay) PMID:23173672
- ura5: ura5delta (deletion, cell growth assay) PMID:37787768
- coq11: coq11delta (deletion, cell growth assay) PMID:37787768
- arb2: arb2delta (deletion, cell growth assay) PMID:37787768; arb2delta (deletion, cell growth assay) PMID:19264558
- sep1 (DNA-binding forkhead transcription factor Sep1): sep1delta (deletion, cell growth assay) PMID:37787768
- SPOM_SPAC212.04C: SPAC212.04cdelta (deletion, cell growth assay) PMID:23173672
- hmt1: hmt1delta (deletion, cell growth assay) PMID:23173672
- SPOM_SPCP31B10.02: SPCP31B10.02delta (deletion, cell growth assay) PMID:37787768
- nbs1: nbs1-R27A (amino_acid_mutation, Not assayed or wild type, cell growth assay) PMID:19804756; nbs1-delta-FHA (partial_amino_acid_deletion, Knockdown, cell growth assay) PMID:19804755; nbs1delta (deletion, cell growth assay) PMID:37787768; 11 more
- nhp6: nhp6delta (deletion, cell growth assay) PMID:23173672
- wdr7: wdr7delta (deletion, cell growth assay) PMID:37787768; wdr7delta (deletion, cell growth assay) PMID:26791325
- ppk3: ppk3delta (deletion, cell growth assay) PMID:15821139
- mst1: mst1-L344S (amino_acid_mutation, Not assayed or wild type, cell growth assay) PMID:33723569
- SPOM_SPBC14F5.10C: SPBC14F5.10cdelta (deletion, cell growth assay) PMID:34984977; SPBC14F5.10cdelta (deletion, cell growth assay) PMID:23697806; SPBC14F5.10cdelta (deletion, cell growth assay) PMID:37787768
- sgp1: sgp1delta (deletion, cell growth assay) PMID:37787768
- arp5: arp5delta (deletion, cell growth assay) PMID:37787768
- mss116 (ATP-dependent RNA helicase Mss116): mss116delta (deletion, cell growth assay) PMID:37787768
- ckb1: ckb1delta (deletion, cell growth assay) PMID:37787768
- SPOM_SPAC186.07C: SPAC186.07cdelta (deletion, cell growth assay) PMID:37787768
- gcs1: gcs1delta (deletion, cell growth assay) PMID:19264558; gcs1delta (deletion, cell growth assay) PMID:23697806; gcs1delta (deletion, cell growth assay) PMID:25552606; 1 more
- SPOM_SPCC1840.07C: SPCC1840.07cdelta (deletion, cell growth assay) PMID:37787768
- pdt1 (Nramp family Mn(2+) transporter): pdt1delta (deletion, cell growth assay) PMID:37787768
- ime4: ime4delta (deletion, cell growth assay) PMID:37787768
- ssr4: ssr4delta (deletion, cell growth assay) PMID:37787768
- oca2: oca2delta (deletion, cell growth assay) PMID:23173672
- arp8: arp8-4A (amino_acid_mutation, Not assayed or wild type, cell growth assay) PMID:39387272; arp8::ura4+ (disruption, Not assayed or wild type, cell growth assay) PMID:39387272; arp8delta (deletion, cell growth assay) PMID:37787768; 1 more
- tac1: tac1delta (deletion, cell growth assay) PMID:37787768
- SPOM_SPNCRNA.989: SPNCRNA.989delta (deletion, cell growth assay) PMID:34984977
- gcn3: gcn3delta (deletion, cell growth assay) PMID:37787768
- SPOM_SPAC1687.14C: SPAC1687.14cdelta (deletion, cell growth assay) PMID:23173672
- SPOM_SPNCRNA.1154: SPNCRNA.1154+ (wild_type, Overexpression, cell growth assay) PMID:34984977
- sin1: sin1delta (deletion, cell growth assay) PMID:23703609; sin1delta (deletion, cell growth assay) PMID:19546237
- prw1: prw1delta (deletion, cell growth assay) PMID:17450151
- SPOM_SPCC594.04C: SPCC594.04cdelta (deletion, cell growth assay) PMID:37787768
- gpd2: gpd2delta (deletion, cell growth assay) PMID:34984977; gpd2delta (deletion, cell growth assay) PMID:37787768
- lcf1: lcf1delta (deletion, cell growth assay) PMID:34984977
- meu29: meu29delta (deletion, cell growth assay) PMID:37787768; meu29delta (deletion, cell growth assay) PMID:23173672; meu29delta (deletion, cell growth assay) PMID:23697806
- cho2: cho2delta (deletion, cell growth assay) PMID:37787768
- ura2: ura2delta (deletion, cell growth assay) PMID:37787768
- mcm2 (MCM DNA helicase complex subunit Mcm2): mcm2-6 (amino_acid_mutation, Not assayed or wild type, cell growth assay) PMID:38285941
- mok11: mok11delta (deletion, cell growth assay) PMID:23173672
- scd2: scd2delta (deletion, cell growth assay) PMID:37787768
- mbx1: mbx1delta (deletion, cell growth assay) PMID:37787768
- par1 (serine/threonine protein phosphatase PP2A regulatory subunit B-56 Par1): par1delta (deletion, cell growth assay) PMID:34984977; par1delta (deletion, cell growth assay) PMID:23697806; par1delta (deletion, cell growth assay) PMID:11380623
- swi3: swi3-W95A (amino_acid_mutation, Not assayed or wild type, cell growth assay) PMID:20924116; swi3-146 (unknown, Not assayed or wild type, cell growth assay) PMID:23071723; swi3-E59 (amino_acid_mutation, Not assayed or wild type, cell growth assay) PMID:20967229; 18 more
- sds23: sds23delta (deletion, cell growth assay) PMID:37787768
- pex3: pex3delta (deletion, cell growth assay) PMID:37787768
- met11: met11delta (deletion, cell growth assay) PMID:37787768
- gap1: gap1delta (deletion, cell growth assay) PMID:37787768
- rsa1: rsa1delta (deletion, cell growth assay) PMID:37787768
- ade4: ade4delta (deletion, cell growth assay) PMID:37787768
- exo1: exo1delta (deletion, cell growth assay) PMID:37787768; exo1delta (deletion, cell growth assay) PMID:38718864
- ats1 (RCC domain-containing protein Ats1): ats1delta (deletion, cell growth assay) PMID:23697806
- duo1: duo1delta (deletion, cell growth assay) PMID:37787768; duo1delta (deletion, cell growth assay) PMID:26791325
- sol1: sol1delta (deletion, cell growth assay) PMID:23697806; sol1delta (deletion, cell growth assay) PMID:18622392
- pka1: pka1delta (deletion, cell growth assay) PMID:34984977; pka1delta (deletion, cell growth assay) PMID:15821139; pka1delta (deletion, cell growth assay) PMID:37787768
- rad54: rad54-KR (amino_acid_mutation, Not assayed or wild type, cell growth assay) PMID:27697832; rad54delta (deletion, cell growth assay) PMID:19264558; rad54delta (deletion, cell growth assay) PMID:23173672; 3 more
- chk1: chk1::ura4 (disruption, Not assayed or wild type, cell growth assay) PMID:8497322; chk1delta (deletion, cell growth assay) PMID:37787768; chk1delta (deletion, cell growth assay) PMID:15821139; 14 more
- alm1: alm1delta (deletion, cell growth assay) PMID:37787768; alm1delta (deletion, cell growth assay) PMID:23173672; alm1delta (deletion, cell growth assay) PMID:38917328
- SPOM_SPBC18E5.10: SPBC18E5.10delta (deletion, cell growth assay) PMID:37787768
- SPOM_SPBC83.16C (uncharacterized protein): SPBC83.16cdelta (deletion, cell growth assay) PMID:23173672
- los1: los1delta (deletion, cell growth assay) PMID:23173672
- atp25: atp25delta (deletion, cell growth assay) PMID:37787768
- erg28: erg28delta (deletion, cell growth assay) PMID:37787768
- qcr8: qcr8delta (deletion, cell growth assay) PMID:37787768
- nat2: nat2delta (deletion, cell growth assay) PMID:37787768
- pxl1: pxl1delta (deletion, cell growth assay) PMID:23173672; pxl1delta (deletion, cell growth assay) PMID:37787768
- dep1: dep1delta (deletion, cell growth assay) PMID:37787768; dep1delta (deletion, cell growth assay) PMID:23173672
- arg5: arg5delta (deletion, cell growth assay) PMID:37787768
- res2: res2delta (deletion, cell growth assay) PMID:37787768
- reb1: reb1delta (deletion, cell growth assay) PMID:34984977
- gms2: gms2delta (deletion, cell growth assay) PMID:19264558
- pas1: pas1delta (deletion, cell growth assay) PMID:23697806
- ufd1: ufd1-4 (amino_acid_mutation, Not assayed or wild type, cell growth assay) PMID:22730331; ufd1-2 (amino_acid_mutation, Not assayed or wild type, cell growth assay) PMID:22730331; ufd1-8 (amino_acid_mutation, Not assayed or wild type, cell growth assay) PMID:22730331; 5 more
- gyp7: gyp7delta (deletion, cell growth assay) PMID:37787768
- ilv3: ilv3delta (deletion, cell growth assay) PMID:37787768
- cmk2: cmk2delta (deletion, cell growth assay) PMID:34984977; cmk2delta (deletion, cell growth assay) PMID:15821139
- srr1: srr1delta (deletion, cell growth assay) PMID:37237082; srr1-H148A (amino_acid_mutation, Not assayed or wild type, cell growth assay) PMID:37237082; srr1-W157R (amino_acid_mutation, Not assayed or wild type, cell growth assay) PMID:37237082; 1 more
- cys2: cys2delta (deletion, cell growth assay) PMID:37787768; cys2delta (deletion, cell growth assay) PMID:23697806
- pdc2: pdc2delta (deletion, cell growth assay) PMID:37787768; pdc2delta (deletion, cell growth assay) PMID:26791325
- big1: big1delta (deletion, cell growth assay) PMID:19264558
- rik1: rik1delta (deletion, cell growth assay) PMID:37787768
- hem14: hem14delta (deletion, cell growth assay) PMID:37787768
- ypf1: ypf1delta (deletion, cell growth assay) PMID:23173672
- xpa1: xpa1delta (deletion, cell growth assay) PMID:23173672
- bqt4 (integral nuclear inner membrane protein Bqt4): bqt4delta (deletion, cell growth assay) PMID:37787768
- rfc1: rfc1-52 (amino_acid_insertion, Not assayed or wild type, cell growth assay) PMID:16040599; rfc1-46 (amino_acid_insertion, Not assayed or wild type, cell growth assay) PMID:16040599; rfc1-49 (amino_acid_insertion, Not assayed or wild type, cell growth assay) PMID:16040599; 2 more
- hip4: hip4delta (deletion, competitive growth assay) PMID:20537132; hip4delta (deletion, cell growth assay) PMID:23697806; hip4delta (deletion, cell growth assay) PMID:37787768
- spe2: spe2delta (deletion, cell growth assay) PMID:37787768
- hem2: hem2delta (deletion, cell growth assay) PMID:23173672
- hal4: hal4delta (deletion, cell growth assay) PMID:15821139
- ubp3 (ubiquitin hydrolase Ubp3): ubp3delta (deletion, cell growth assay) PMID:23697806
- mcm6 (MCM DNA helicase complex subunit Mcm6): mis5-268 (unknown, cell growth assay) PMID:7865880
- mdj1: mdj1delta (deletion, cell growth assay) PMID:23173672
- est1: est1delta (deletion, cell growth assay) PMID:26791325
- amt3: amt3delta (deletion, cell growth assay) PMID:23173672
- SPOM_SPAC9G1.07: SPAC9G1.07delta (deletion, cell growth assay) PMID:37787768
- hus1: hus1delta (deletion, cell growth assay) PMID:37787768; hus1delta (deletion, cell growth assay) PMID:19264558; hus1delta (deletion, competitive growth assay) PMID:20537132; 10 more
- mrc1: mrc1delta (deletion, cell growth assay) PMID:34984977; mrc1delta (deletion, cell growth assay) PMID:37787768; mrc1delta (deletion, cell growth assay) PMID:19264558; 90 more
- pet127: pet127delta (deletion, cell growth assay) PMID:37787768
- rad17 (RFC-like checkpoint protein Rad17): rad17delta (deletion, cell growth assay) PMID:37787768; rad17delta (deletion, cell growth assay) PMID:19264558; rad17delta (deletion, competitive growth assay) PMID:20537132; 10 more
- thi201: thi201delta (deletion, cell growth assay) PMID:37787768; thi201delta (deletion, cell growth assay) PMID:23173672
- knk1: knk1delta (deletion, cell growth assay) PMID:23173672
- eif21: eif21delta (deletion, cell growth assay) PMID:23173672
- mug112: mug112delta (deletion, cell growth assay) PMID:37787768
- isp7: isp7delta (deletion, cell growth assay) PMID:23173672
- SPOM_SPBPB10D8.07C: ssu4delta (deletion, cell growth assay) PMID:37787768
- his1: his1delta (deletion, cell growth assay) PMID:37787768
- rad4: rad4-A60P (amino_acid_mutation, Knockdown, cell growth assay) PMID:24663817; rad4-K151E (amino_acid_mutation, Not assayed or wild type, cell growth assay) PMID:24074952; rad4-K56E (amino_acid_mutation, Not assayed or wild type, cell growth assay) PMID:24074952; 5 more
- nop52: nop52delta (deletion, cell growth assay) PMID:37787768
- sul2: sul2delta (deletion, cell growth assay) PMID:23173672
- ddb1: ddb1delta (deletion, cell growth assay) PMID:37787768; ddb1delta (deletion, cell growth assay) PMID:23697806; ddb1delta (deletion, cell growth assay) PMID:26890608; 4 more
- vac7: vac7delta (deletion, cell growth assay) PMID:23173672
- ssb3: ssb3delta (deletion, cell growth assay) PMID:19264558; ssb3delta (deletion, cell growth assay) PMID:23697806; ssb3delta (deletion, cell growth assay) PMID:26791325; 3 more
- SPOM_SPBC16H5.08C: SPBC16H5.08cdelta (deletion, cell growth assay) PMID:37787768
- SPOM_SPBPB2B2.19C: SPBPB2B2.19cdelta (deletion, cell growth assay) PMID:23173672
- ppr7: ppr7delta (deletion, cell growth assay) PMID:37787768
- itt1 (ubiquitin-protein ligase E3): itt1delta (deletion, cell growth assay) PMID:19264558; itt1delta (deletion, cell growth assay) PMID:37787768
- tif310: tif310delta (deletion, cell growth assay) PMID:34984977
- skb1: skb1delta (deletion, cell growth assay) PMID:37787768
- SPOM_SPBC1773.03C: SPBC1773.03cdelta (deletion, cell growth assay) PMID:23173672
- rnf170: rnf170delta (deletion, cell growth assay) PMID:37787768
- inp53: inp53delta (deletion, cell growth assay) PMID:37787768
- dps1: dps1delta (deletion, cell growth assay) PMID:26791325
- pek1: pek1delta (deletion, cell growth assay) PMID:23697806
- cor1: cor1delta (deletion, cell growth assay) PMID:37787768; cor1delta (deletion, cell growth assay) PMID:26791325
- spo20: spo20delta (deletion, cell growth assay) PMID:19264558
- plb3: plb3delta (deletion, cell growth assay) PMID:37787768
- pop2: pop2delta (deletion, cell growth assay) PMID:19264558
- fbh1: fbh1delta (deletion, cell growth assay) PMID:40594858; fbh1delta (deletion, cell growth assay) PMID:24741789
- SPOM_SPAC26A3.11: SPAC26A3.11delta (deletion, cell growth assay) PMID:37787768
- top1: top1delta (deletion, cell growth assay) PMID:37787768; top1delta (deletion, competitive growth assay) PMID:20537132
- spt8: spt8delta (deletion, cell growth assay) PMID:21642955
- isu1: isu1delta (deletion, cell growth assay) PMID:37787768
- mpc2: mpc2delta (deletion, cell growth assay) PMID:37787768
- SPOM_SPBC16H5.12C (uncharacterized protein): SPBC16H5.12cdelta (deletion, cell growth assay) PMID:37787768; SPBC16H5.12cdelta (deletion, cell growth assay) PMID:23173672
- pol4: pol4delta (deletion, cell growth assay) PMID:23173672
- ypa1 (type 2A protein phosphatase regulator): ypa1delta (deletion, cell growth assay) PMID:37787768; ypa1delta (deletion, cell growth assay) PMID:26791325
- vht1: vht1delta (deletion, cell growth assay) PMID:23173672
- mni1: mni1delta (deletion, cell growth assay) PMID:23173672
- set1: set1delta (deletion, cell growth assay) PMID:37787768; set1delta (deletion, cell growth assay) PMID:23173672
- wsp1: wsp1delta (deletion, cell growth assay) PMID:37787768
- ogm4: ogm4delta (deletion, cell growth assay) PMID:37787768
- ppk9: ppk9delta (deletion, cell growth assay) PMID:15821139
- coa3: coa3delta (deletion, cell growth assay) PMID:37787768
- med6: med6delta (deletion, cell growth assay) PMID:37787768; med6delta (deletion, cell growth assay) PMID:23697806; med6delta (deletion, cell growth assay) PMID:25552606
- ptc2: ptc2delta (deletion, cell growth assay) PMID:37787768
- asl1: asl1delta (deletion, cell growth assay) PMID:37787768
- srk1: srk1delta (deletion, cell growth assay) PMID:15821139
- clr4: clr4delta (deletion, cell growth assay) PMID:23173672; clr4delta (deletion, cell growth assay) PMID:37787768
- sbh1: sbh1delta (deletion, cell growth assay) PMID:37787768
- qcr9: qcr9delta (deletion, cell growth assay) PMID:37787768
- rps2201: rps2201delta (deletion, cell growth assay) PMID:37787768
- fft3: fft3delta (deletion, cell growth assay) PMID:37787768
- SPOM_SPBC2A9.02: SPBC2A9.02delta (deletion, cell growth assay) PMID:23173672
- hip1: hip1delta (deletion, cell growth assay) PMID:37787768; hip1delta (deletion, competitive growth assay) PMID:20537132
- rpl702 (60S ribosomal protein L7b): rpl702delta (deletion, cell growth assay) PMID:37787768
- hst4: hst4-4SA (amino_acid_mutation, Not assayed or wild type, cell growth assay) PMID:34608864
- vps28 (ESCRT-I subunit protein VPS28): vps28delta (deletion, cell growth assay) PMID:23173672
- ctp1: ctp1-5A (amino_acid_mutation, Not assayed or wild type, cell growth assay) PMID:19804755; ctp1-25 (partial_amino_acid_deletion, Not assayed or wild type, cell growth assay) PMID:27325741; ctp1-3TA (amino_acid_mutation, Not assayed or wild type, cell growth assay) PMID:19804755; 8 more
- pha2: pha2delta (deletion, cell growth assay) PMID:37787768
- gtr1: gtr1delta (deletion, cell growth assay) PMID:37787768
- pho7: pho7delta (deletion, cell growth assay) PMID:19264558
- zfs1 (zinc finger protein): zfs1delta (deletion, cell growth assay) PMID:19264558
- spn2: spn2delta (deletion, cell growth assay) PMID:37787768
- cox19: cox19delta (deletion, cell growth assay) PMID:37787768
- hsk1: hsk1-1312 (amino_acid_mutation, Not assayed or wild type, cell growth assay) PMID:14508607; hsk1-1312 (amino_acid_mutation, Not assayed or wild type, cell growth assay) PMID:11027263; hsk1-89 (amino_acid_mutation, Not assayed or wild type, cell growth assay) PMID:22279046; 2 more
- nup61: nup61delta (deletion, cell growth assay) PMID:37787768; nup61delta (deletion, cell growth assay) PMID:38917328
- dia4: dia4delta (deletion, cell growth assay) PMID:37787768
- med18: med18delta (deletion, cell growth assay) PMID:37787768
- imp2: imp2delta (deletion, cell growth assay) PMID:37787768
- ccc2: ccc2delta (deletion, cell growth assay) PMID:37787768; ccc2delta (deletion, cell growth assay) PMID:27168121
